GO term: exit from mitosis
Species: Danio rerio
Database: Gene Ontology annotations
Description: The cell cycle transition where a cell leaves M phase and enters a new G1 phase. M phase is the part of the mitotic cell cycle during which mitosis and cytokinesis take place.
Identifier: GO:0010458
Synonyms: exit from mitotic division; mitotic exit
Parent terms: is a mitotic cell cycle phase transition; part of mitotic nuclear division
Aspect: biological process
Evidence codes: IEA electronic annotation; ISS sequence or structural similarity

Genes annotated directly (1):
- ube2s (ubiquitin-conjugating enzyme E2S): involved in, ISS; IEA

Genes annotated directly: involved in, ISS (6):
- chmp2a (charged multivesicular body protein 2A)
- chmp4ba (charged multivesicular body protein 4Ba)
- chmp7 (charged multivesicular body protein 7)
- clasp2 (cytoplasmic linker associated protein 2)
- ppp2r2d (protein phosphatase 2, regulatory subunit B, delta)
- spast (spastin)
